SCRT1
Homo sapiens, miEAA, NPInter mature

microRNAs (3):
- hsa-miR-379-3p
- hsa-miR-608
- hsa-miR-92a-2-5p
